# ORC2 (origin recognition complex subunit 2) (part 1 of 4)

Organism: Homo sapiens
Source: GTRD 20.06
Method: at least one ChIP-seq meta-cluster of the factor in the promoter, -1000 to +100 bp from the transcription start site

Bound genes (9822):
C5orf15, NDUFC1, MRPL33, MCAM, GTF2E1, METTL1, B4GALT1, AC005256.1, IGLV1-47, TYW1, SH2D6, PHACTR2, ZNF20, PEX11G, MYO1C, ELAC1, SLC22A11, ENSG00000261242, TMEM248, SQLE-DT, AC104534.1, WARS2, FCGR2A, TMIGD3, NUP205,
PPP6C, FAM21EP, ICAM2, ATP5ME, LENG9, YPEL1, LOC124906892, HYCC2, NUBP2, GINS3, PTTG1, SUGP1, RFX5, BAHCC1, RAB2A, TUBA3FP, NCKAP5L, RNVU1-3, CHAC2, AC135782.3, REEP3, LINC00520, COL4A2, PLEKHG2, DDX21,
KLF2-DT, STXBP4, RNF216, KAT8, CAPN2, SGSM2, SNRPE, PDE6D, BCYRN1, DHDDS, LOC124905119, MINDY4, TPMT, MRPL20, LPIN2, SMIM30, NMT1, LONRF3, CSNK2B, LINC01399, APLP1, ENTPD4, ZWINT, KDM5C, TXLNA,
LRRC41, MIR3190, GINS4, CDKN1B, TUBB8, ENSG00000257488, MED21, MCC, MICOS10, PLXNB3, ENSG00000227540, CPSF2, SEPTIN7P13, AC008572.1, LZTR1, MIR184, ENSG00000253603, NRM, ZNF775, CDK5RAP2, ARMCX3, CHD2, ENSG00000267852, EOLA1-DT, APBB3,
COQ10A, PPP2R5E, GTF3C1, ENSG00000269580, PDCD6IPP2, IMPACT, OTUD4, COG3, AMBRA1, PABIR3, ELAPOR2, SRM, CFAP57, ENSG00000253120, HIPK1, RRM1, CREBRF, DNLZ, BCL2L11, MDN1, KLHL18, POGK, FAM32A, LINC02734, LOC105370061,
EHD2, COMMD4, SNRPD3, TTC7B, NPAT, CCDC138, LINC02846, MCM2, ENSG00000258666, OSGEPL1-AS1, DDR1, POFUT2, ENSG00000251279, VPS25, S100A4, ENSG00000260669, PRELID3A, PRIMPOL, ZNF701, B3GALT9, PRKCZ, CXCL1, SAMSN1-AS1, NUP93-DT, EP400,
H2AC25, FOXL1, CIB2, NEMP1, TTC13, TMEM205, FZD4-DT, CETN3-AS1, GTPBP4, OPTN, APH1B, ENSG00000213999, FASTKD4, SNAP23, RAB30, AL132857.1, RNF214, ING3, GLT8D2, VAPA, RSRC1, CD69, RIDA, FADS2, ENSG00000272921,
RBM25, METTL17, EFHD1, LMO1, NIBAN3, SLC25A18, APOBEC3B, PITPNA-AS1, CIAO3, ESD, AC008914.1, PGAP4, BZW2, FCER2, MPP1, C19orf47, TRAPPC8, POLE, GAB1, SAXO2, MT-RNR1, SETD5, GNG3, TIGD6, EXOSC2,
PAOX, ERBB3, SEPTIN7P2, MSMP, PGM3, H2BC14, H4C12, LOC124904522, RPAP3, SLC35B1, KBTBD6, TFPT, ENSG00000249572, MBNL2, DNAAF4-CCPG1, ENSG00000235079, AC090559.2, ADAMTS6, VWA7, LINC01229, TNRC6A, FPGT-TNNI3K, RPL27A, UQCC5, RAD23B,
DDX1, CCNG1, AC211476.2, PDGFRB, SH3BP5L, AC103925.1, MED1, ZNHIT3, FGD6, APOE, IGLV1-51, STAT2, CLHC1, TOMM70, CRPPA, ENSG00000223398, THAP3, PUM2, SACK1G, COPS4, MIR759, ENSG00000237352, AC136475.7, ZMYND12, DRAM2,
PRKCH, WDR13, KPTN, ENSG00000259132, PGM2L1, ACTR6, NAT10, AC108693.2, FAM13B, ENSG00000279257, CA1, ZNF510, KLHL5, DYNC2I1, CNTRL, TNKS2, RNVU1-26, PLD1, STAU2, AL353771.1, POU6F1, ENSG00000238132, POM121, METAP1D, ZNF585B,
ENSG00000176912, TMUB1, SSH1, SNORD54, SYS1-DBNDD2, SF3B4, TPGS2, ALKBH6, ATG16L1, MAPRE2, SNORD118, CEP120, POLD2, ENSG00000268061, TBP, DUSP3, SYP, BANP, DGCR6L, GP1BB, ZNF121, ENSG00000236240, MAP7, TRIM6, ATP5F1E,
SEC24B, MIR1538, TBCEL, IBTK, SMCO1, PRPF4, CACNB3, ANKHD1, GALNT11, SLC10A7, FABP5P3, AMZ2, PWP1, R3HCC1, LIG3, MIR3181, DUS2, BTBD1, PIK3C3, NPLOC4, AC005618.1, YME1L1, GHET1, KIAA0513, SDHD,
PGAP2, AL365436.2, ACRBP, UBE2Q1, GCAT, TM2D3, ENSG00000267265, TAF1B, GUSBP2, ENSG00000250636, AC008738.2, HSPB1, TRIQK, P2RX6, ZNF433-AS1, NDUFA8, RPL7P17, ZNF747, DAPK1, MIR4757, BLMH, GMFG, YAF2, FAR1, ENSG00000171570,
FAM222B, USP39, AC068790.6, ENSG00000280186, SELENOM, ARHGAP1, DUSP16, MCUR1, ZNF517, ENSG00000278999, MRPL47, RPS2P36, AC012615.1, MATCAP1, LOC101927588, RAD9A, FZD2, SLC36A1, ANKRD50, RNF43, POLL, POLD4, LOC105371083, LINC02193, ALDH9A1,
PRANCR, RTKN, FLNA, TMEM263, BRMS1L, ENSG00000259467, SLC29A1, COL6A4P1, TBL2, LOC124900372, ENSG00000257512, DNAJB1, ENSG00000259984, RASIP1, PHLDB1, PRDM11, CTNNB1, KLHL41, TCF7L2, LMNB1, MUS81, ZNF43, MEIOB, SCP2, RPUSD4,
PPP1R3F, DRC9, TELO2, AC009403.2, TIMP1, LOC105376944, TTF1, FHL3, PSPH, AC010654.1, RNF227, RBM17, AKTIP, SNX9, ARL5A, AC107072.1, U47924.2, NFKBIB, CCL24, STARD5, HIF1A-AS3, TOGARAM1, DNAJC25-GNG10, CATSPER2P1, AL022724.2,
TENT5C, REEP4, TMEM50B, TZMP1, ENSG00000275198, AHCYL1, AC004147.1, MIR607, ENSG00000256632, TCFL5, C16orf95, BIVM, ENSG00000281311, POP5, FBXL8, WDR33, SUMO2, FBXL5, BCS1L, LACTB2, ZNF529-AS1, SEPTIN11, LMLN, UBE2E1, ATP2B4,
ZNF426, PLTP, AC011815.1, ENSG00000213560, C19orf48P, C5orf24, CEP20, H2AC6, AL133343.1, GPC5, ZNF669, PDXK, DUSP21, MIR4659B, ZNF75A, UBA7, C3AR1, SELENOT, HILPDA, ENSG00000279394, HNRNPA1, ATP13A3, NDST2, AC079305.1, CREM,
SUSD3, EIF2A, TRPM4, EML2, GK5, LINC00933, RAB18, ENSG00000278050, RN7SL446P, ATP6V0CP3, ENSG00000280426, TTC16, LINC02863, ELMOD3, ENSG00000275406, CSTF3-DT, TEN1-CDK3, DNAJA3, TM9SF3, ARMCX5, SYT17, NCOA4, TIMM21, NDUFA2, CCR4,
ALKBH2, ZFP14, MAP2K5-DT, FBXL14, PLEKHA6, MIAT, ZNF169, MIR17HG, TAX1BP1, ENSG00000272269, IPO13, ENSG00000256646, DCUN1D4, RHOG, RAB30-DT, LSM10, SUZ12, EXOSC5, CCDC3, ENSG00000279605, LACTB2-AS1, IQCC, MTPN, PALS2, OTUD6B,
CRAMP1, EGLN2, ENSG00000260572, TRAPPC6B, PABIR2, FHIP1B, PCGF3-AS1, MIR638, BBX, TTC17, DNAJB12, EHHADH, SLC26A9, RN7SKP192, COPE, ARMC1, TSPAN18, ENSG00000233438, MRPL24, NORAD, ROPN1L, MTG1, KIAA0586, SEC14L1, ADPGK,
ZNF79, LPGAT1-AS1, MLLT1, DHRS12, AUNIP, ATPAF1, SPTAN1, MCRIP1, RN7SL832P, SMIM12, AMN1-AS1, TIMMDC1, C6orf47, MPIG6B, MIR6070, COG4, ENSG00000257129, AL137856.1, EMC3, NBPF1, ADAM29, ZNF177, CEP170, NRIP1, MKLN1-AS,
PRXL2B, PWWP3A, CEP192P1, MIR574, B3GNT3, ENSG00000247317, CELA2A, GDPD5, SMCHD1, MCM3, ENSG00000282870, POLR2G, CDKAL1, AC126696.1, ORC5, PPT2-EGFL8, KCTD3, KIAA1143, PRMT9, PTHLH, H1-9P, ENSG00000226864, UBA6-DT, PDE4A, CAPN1-AS1,
OXA1L-DT, ARHGEF19, NLN, ILKAP, RELA, LINC02800, HEXIM1, WASHC3, CEP152, ASIC4, ZNF813, ENSG00000228288, AP3D1, C17orf113, PARP6, TPM1, PCNX4-DT, HEXD, ENSG00000262633, FH, ZBTB20, ASCC1, RNU7-200P, RNU5E-6P, RPL26L1,
LINC02722, SLC25A46, RFXANK, PRR14L, ENSG00000249539, CFAP210, CYP46A1, RAD51, MTMR10, MIMS1, ERICH6-AS1, ENSG00000144455, NEDD9, PLSCR1, VPS36, IGFL4, MIR762, NFKBIA, GDF9, LEMD3, RPL7A, LOC100506235, KIF2A, USP4, ENSG00000267140,
CCRL2, CRYL1, RBM48, MTHFD2, ENSG00000215067, VMA21, MAP3K5, GART, NKAPP1, CALB1, RPS16, PIGK, SNORA16B, SLC27A5, TRMT6, TMPRSS4, PHKB, BBLN, FPR1, ENSG00000272645, GSK3A, ENSG00000283299, RPL10, DARS1-AS1, RPL30,
KCTD7, TMEM135, KRIT1, PTPN7, GEMIN8, PBX2, APIP, PGD, AC008897.2, BAIAP2-DT, CES2, ZNF888, STAT6, TPCN1, ZNF250, TRPV2, TSPOAP1-AS1, ENSG00000254732, ANKRD34A, TNRC6B, CLPB, POLR2M, STXBP5-AS1, CEP55, TMEM266,
HNRNPAB, ZCCHC8, ENSG00000258653, MRPL3, ENSG00000277782, TSLIG1, ESYT1, PPBPP2, PIGG, TAF1A, PRKAB2, CHST11, RPS15AP11, RILP, GPR35, PIP4K2C, UBR1, SIRT1, ANO6, ENSG00000231471, MBLAC1, MCTP1, AC007950.2, PKLR, RNU5F-1,
ENSG00000232298, TRABD, XIAP, ZNF320, PELI1, POM121C, RNF41, LINC02608, LMF2, HSCB, INTS5, CLP1, LMNA, CSPP1, PSMD7-DT, AL445490.1, CNN1, DNAJA2, WIPF2, RNFT1-DT, CCT6B, ENSG00000259709, CENATAC, AARS1, VEPH1,
FMC1-LUC7L2, EDEM1, SNRNP25, MARK2, ENSG00000273677, LUCAT1, MRPL52, ILF3, AQP1, TBC1D12, HADH, ACP5, BMF, PDE1B, ENSG00000228791, PDIK1L, BBS2, HAUS3, SLC25A53, C2orf92, DCTPP1, RNU6-1, SFPQ, LINC02985, ANKRD13C-DT,
TRAPPC1, ZFX, GNPTG, ENSG00000225969, MDK, HOXB5, PPM1A, MUC1, AL109614.1, SCFD1, MYORG, F8, LIMD1, ENSG00000259826, KDM4D, LOC105370792, TMEM33, GNPDA1, RPL17, ENSG00000271343, SLC16A1, WWC2-AS2, FBXO8, ENSG00000225975, UBALD2,
ARL6IP5, EEA1, AC110285.5, ADAT3, AC019254.1, ENSG00000214145, HIKESHI, RBM28, USP9X, ZNF311, SYNPO, TESK2, NFKBIL1, HIGD1A, BTN3A2, FAXDC2, PRR4, ELP4, PER3, WDR43, ENSG00000267110, AL138831.1, ST8SIA4, NBEAL1, AL513320.1,
AKNA, SAMD8, LINC01300, FBXL12, GNAI3, PPP1R35, ANO8, ZNF501, NUBP1, ZBTB49, SF3A1, SEPSECS, AKAP1-DT, MKNK2, CTBP2, FUNDC1, FBXL18, ASCC3, STAT1, PHACTR4, RPS7, FAM199X, VAMP7, GEN1, CRYBG2,
ZNF546, AC015912.3, ENSG00000273004, ENSG00000280893, AIM2, SRP14, MANBAL, MAP3K4, PPP2R1B, CCDC159, PLA2G6, TTC28-AS1, RUSF1, DOHH, CDC50A, GPRC5A, ANKLE2, GCKR, GEMIN2, RPL27, TFPI, SAP130, TNKS2-DT, ZNF222, XRN1,
CFL1P1, H2AC11, HACL1, KTI12, ZNF200, RNF26, DCAF13, ABCB10, ATG5, ZNF622, DUS3L, DST, DPAGT1, ENSG00000116957, HMGCL, GFPT2, MIR3681HG, UAP1, AL360270.3, PRDX2, ENSG00000239995, DYNC1I2, ADH5, IQCB1, SUGT1-DT,
ENSG00000188223, ZFP90, ZNF569, LYAR, TNFRSF8, IL17RA, ZNF84, IGSF11, ENSG00000225914, CLEC16A, KIRREL2, ANKRD42, ENSG00000213228, ALS2, AL080276.2, ZNF7, ATRX, GGN, CTNNA1, SLC35F2, RC3H2, TMEM233, B3GALT1-AS1, ANXA2R, TCAIM,
RAB33B-AS1, AMDHD2, TK2, FAM86KP, ENSG00000261147, UBE2W, LGALS8-AS1, ATF7, PNN, KPNB1-DT, ZNF296, ENSG00000258325, OTUD6B-AS1, PMAIP1, RAP1GAP, RNVU1-15, ZNF202, ZNF700, AC100801.1, TSR3, PDS5B, IGF2BP3, IRAG1-AS1, MMUT, SIAH2,
ENSG00000273049, CRB1, RHOF, LINC00668, NFYC, CDS2, ZNFX1, AC025766.1, WDR3, NDUFB6, CEACAM21, ZFYVE21, FYTTD1, CHKB-DT, POLR2J4, ORC1, PSMC5, SNIP1, ENSG00000250900, AKAP13, ZNF706, GRIPAP1, ANKRD24, CA3, AL583722.1,
VTRNA2-1, TTC1, MIR4710, HIVEP3, ENSG00000232065, GPATCH11, RTBDN, N4BP3, CLDN14-AS1, ENSG00000253669, LMAN2L, TMEM168, FBXW7, MIR4453HG, SUGT1P1, MRPL50, MTMR9, HNRNPD, AC069185.1, NUDC, ENSG00000256128, ENSG00000280359, CYSTM1, WDR48, ACSL4,
PTBP1, CEBPG, RNU6-8, ATP6V0A1, DNAAF8, UVRAG, MAN1B1-DT, TOR1B, KLF5, SLC4A9, NOP10, SLC25A12, VIM, ENSG00000228007, ENSG00000224505, POLQ, ENSG00000225446, SUPT4H1, ENSG00000223791, GEMIN7, C1RL, AC068831.6, TPGS1, TXNDC2, HCN3,
GGA3, GPRASP3, PLXNA2, AL590787.1, ENSG00000229140, ENSG00000255136, UQCC1, PDIA4, ZNF770, MIR4276, PTGES2, TERF1, SH3BGRL3, AEBP2, GMEB1, ENSG00000267144, SLC50A1, ENSG00000254483, RBM42, SNHG15, H2BC1, C2CD3, PTP4A2, PSMA6, GTSE1-DT,
PHB2, ENSG00000253390, ENSG00000279140, ZNF678, DEF8, SPAG4, ENSG00000258677, STEEP1, B3GAT3, MED22, ATG4A, PSMD9, ENSG00000269590, RPS6KC1, TMEM216, ZFPM1-AS1, NVL, ITGA5, LRRC37A5P, LINC02579, CLCNKB, DANCR, CRYZL1, FDXACB1, ENSG00000231222,
FSD1, MCTS1, CCDC83, MTHFR, ENSG00000231154, BRAF, PTK2, AC084018.1, STRAP, TMED2, LOC646548, FOXJ3, BX284668.6, ENSG00000267082, UBE3D, C6orf120, KNSTRN, CDH13-AS2, LRP10, ASPSCR1, ELOVL3, LPCAT2, ENSG00000235790, CTPS1, PCBP1-AS1,
SLC25A33, SLC30A6-DT, NLGN2, AL034548.1, PLA2G12A, ING2-DT, DHCR7, FOXP4, AL161668.1, PCGF5, ENSG00000277602, LRG1, ENSG00000267905, TIMM50, ENSG00000280187, AC006238.1, AL355001.2, STIMATE, U2AF2, STUB1, PNPLA8, ZNF253, BDNF-AS, ATXN7L3B, TGFBR1,
EIF3J-DT, NHP2, ENSG00000230138, GYPB, PNMT, NPL, CENPI, FRMD4A, POLK, AC004895.1, H2BC9, RAN, ATR, AL135960.1, LINC02026, TBC1D15, FAM86GP, SLC38A8, INSIG1, RANGAP1, RPTOR, POLE3, UBE2S, ANAPC4, OTUB1,
MBD2, NLK, ENSG00000268266, SP3, NBR2, MRPS24, ENSG00000227773, CCDC57, NIP7, WDFY3, MIR3178, C8orf82, IL17RC, HEXB, C12orf43, CHERP, CYSRT1, BROX, PLOD3, PAFAH1B3, AIG1, MAPT, TSTD2, SIKE1, PCAT19,
LINC01215, LANCL2, KSR1, GOLGA4, SLX9, PRH1-PRR4, KCNH1, RECQL4, WT1, ALG1, RPLP2P4, PDLIM4, Z99943.1, BICD1, ENSG00000203761, AC068790.3, SMC4, ARPC1A, RNU11, HERPUD1, ALG10B, GINM1, MGAT4B, ZNF324, CIRSR,
COXFA4L3, ENSG00000273155, ENSG00000273015, STX16-NPEPL1, ITLN2, CFL1, ENSG00000279753, IMPA2, AP4M1, ASAP3, POLR2I, GABBR2, PPP1R3B, SNHG17, DLL1, TBCCD1, EARS2, SLC25A28, DPP9, TSC22D4, COQ8B, BSCL2, MIR4665, ATL2, POFUT1,
OTUD3, TMEM128, ITFG1, NCOA3, TECPR2, RPL13AP27, MAPK8, AGBL3, TMEM141, KRABD2, AP000781.1, ENSG00000250222, SCUBE1, LINC01097, ZBTB37, TXNRD1, ENSG00000259285, RPL26L1-AS1, SF3A3, NOA1, ENSG00000267001, MYADM, AL023803.3, UBE2K, TDP1,
ATF6, ATP6V1G2-DDX39B, NAPEPLD, CAP1P2, ENSG00000283590, LMTK2, GRM7-AS3, RNU5E-1, FSAF1, UBN2, CIMAP1B, NCOR1, ST20-MTHFS, ZFYVE1, WDR81, PLXNC1, RETREG2, ZNF77, CD164, LINC01703, NIPBL, TMEM65, MXD1, IMMT, H3-3B,
MIR378D2HG, ALG13, MTLN, FMO5, ENSG00000260233, EDARADD, ZNF263, MTPAP, MAPK9-DT, DDX56, ACTR8, ENSG00000280266, PSMD14, POLR2L, ANKZF1, TP53BP1, DNAAF4, MOSPD2, MAP3K20, ARRDC4, ENSG00000244036, ANKRD10, TRDMT1, HIPK1-AS1, DEK,
MAP2K5, PCNX3, YJU2B, LINC02166, AC109597.2, SNORA13, GEMIN6, STAG3L4, PARP2, LENG8, SCN4A, AKR1C1, MYO9B, OXNAD1, TRMO, STK17B, ID2-AS1, CD47, ENSG00000228928, TMEM218, COA6, LINC01271, TEDC2, ENSG00000257379, MYO15B,
PIM2, CDK17, COMMD9, PRR16, DCBLD2, MIR4466, TIGD2, AP3B2, DNAJC14, NRAS, BHLHE40-AS1, COPG1, UBE2B, CHCHD1, EFHC2, TIMM23B, ADIPOR2, SMIM20, ENSG00000256825, HYOU1, ZNF671, ETV1, NOSTRIN, CENPK, IARS1,
RPS5, ENSG00000267395, NUP188, LINC02226, EFCAB14-AS1, GLG1, PSMC1, ZNF32, AC011498.1, PGRMC2, SPDYC, EAF2, ENSG00000270980, ADAT2, LINC02072, LINC00879, CNOT7, CNOT11, KCNK1, NELFE, WDR82, ZSWIM3, PKN1, ENSG00000272772, COMMD1,
LTBR, UBE2O, AARS2, OSBPL3, APOBEC3D, TMEM44, BDP1, ADAT1, RGL1, RB1CC1, ENSG00000273654, EIF4A2, RBMXL1, AL034428.1, MSANTD3, CDC27, RNA5SP21, PAK1, PCGF1, TMEM91, SNORD104, MORN5, ENSG00000233766, LRP5, RAB3D,
EBNA1BP2, RNY3P11, TEX261, ENKUR, FSIP1, AD000671.3, UQCRQ, GRWD1, AC005920.1, GGH, RPL36A-HNRNPH2, SPON2, PIM1, MLH3, AC005154.4, PRPSAP2, CARD6, AC017083.1, PMEL, MIR4706, ENSG00000187172, HJV, ENSG00000237054, MASTL, CENPW,
MTO1, POP7, LTK, ENSG00000231397, YLPM1, MXI1, S100PBP, KDM3B, ENSG00000257800, STK38, GFER, EHD1, ACSM3, IL5, TAF13, UBAC2-AS1, RAB29, SLC2A3, TMED9, SLC7A6OS, VOPP1, RHOBTB3, PPP1R37, RNF187, IFT56,
ZNF490, AC099508.1, LOC124904478, MAPDA, TTC32, KIFAP3, DDX51, APH1A, SLC25A5, EGLN3, CASC3, ARID4B, CCNH, OSTM1, CYCS, CRBN, ENSG00000221031, HTATIP2, RANBP1, GALNTL5, SH2B1, NUDT4, HAGH, CLN8, ENSG00000279744,
SNX4, AC051619.6, ENSG00000236248, CTNS, PTGES3L, LINC01115, PLLP, RNF213-AS1, CITED2, RPS15A, GLUD1P3, GHRL, LRRC28, RAB3GAP2, CREBZF, TUBB1, RPL7, MLF1, AL358472.4, PSMA1, LOC107984948, PXT1, ZMIZ1-AS1, EIF3F, GABBR1,
ANKRD13D, ZNF335, FBLN2, ENSG00000282278, AL136361.1, ENSG00000255236, CDK5RAP1, SMARCC2, ZDHHC20, TOB2, GALNT4, AL160408.3, DCP2, C16orf46-AS1, ZC3H4, CCNE1, ENSG00000164393, GPR180, MCOLN1, AP2B1, FCF1, ANKRD13C, KICS2, AC079949.1, SP100,
PLA2G4E-AS1, DYNLT4, APOBEC3C, AC008764.6, BTBD8, ENSG00000229048, ELOVL7, SRGAP2, GTPBP6, AC133550.3, GRK4, ENSG00000111780, HMGXB4, TYW1B, ABHD14B, PCK1, MEA1, MYB, PTPN23-DT, DPH3, GPER1, CEP63, DAZAP1, MIR5588, SYS1,
B4GALT3, IPPK, ENSG00000220347, EPM2AIP1, UBE2D1, R3HDM2, SLC7A11, TCF7L1-IT1, CYP4F3, ZNF446, GTSF1, KIF21A, ATP2C1, SEC22B, SRFBP1, ENSG00000196295, MPZ, ENSG00000247199, HNF4A-AS1, REV3L, LINC01347, FBXO3, TXNIP, MTIF2, MIR4690,
TMEM108, MFSD1, DPH5-DT, DNAAF10, ENSG00000225511, WWOX, UCA1, AL020997.2, NCDN, ZNF34, EIF5, RAB3B, SHMT1, HRAS, BACH2, KYAT1, PSMD8, CNOT4, RN7SL672P, SCN4B, GLUD1P2, TNFRSF10A-DT, ENSG00000229107, TOR2A, RBAK-RBAKDN,
PEX26, SEMA6C, MIR4441, GNA13, ATP1B3, MTDH, LOC730098, RTN3, CDK16, ENSG00000254131, PTK2B, PHF14, ESPL1, ENSG00000260081, EIF1B, AP001160.3, MON1B, METTL8, STIM2, CAV2, ZMYM3, XPO1, ACBD3, LOC105373418, SIX5,
SCAP, DNAJC9-AS1, DHRS11, ECI2-DT, AC005342.1, RNPEP, PPA2, ENSG00000228917, DENND3-AS1, ENSG00000261304, TLCD3B, CHIT1, YWHAE, IGLV9-49, HERC3, AC078846.1, AC091271.1, FOXRED2, ENSG00000119812, ENSG00000263370, SOCS3, TMEM145, MIR1915, VWA5A, UBL5,
ELOA-AS1, AC091564.6, ENSG00000279283, PPM1G, GNL3L, ZNF219, GGNBP2, SUPT7L, TTBK1, VKORC1, MIR4458HG, ABHD2, AC095057.2, LYRM1, ENSG00000166272, ENSG00000251151, MAMSTR, FBXL17, MARK3, IKZF5, SKIC3, XPNPEP3, PNPLA1, GAREM2, SRRM3,
CA11, SCG3, LRRC8C-DT, USP3, USP2-AS1, SPACA3, SCAMP4, TKFC, TESMIN, MRPL37, PSMG1, EXOC5, DNAJC27-AS1, NAIF1, KGD4, AMMECR1, AC008738.1, SNX16, AGK-DT, CENPC, AGPS, SEMA3F, WDR83, AFG2A, HEATR5B,
AC008641.1, TMEM126B, ZNF143, KAT7, SLC14A1, ENSG00000276185, MPHOSPH10, CUEDC2, ENSG00000224579, STYK1, ENSG00000260778, ESS2, ANKS3, FURIN, GDF2, GAD1, HMGCR, LOC124904890, ZNF837, STK11IP, METTL15, PIAS2, STK26, ZFP69, CEP131,
AC058791.1, LUC7L2, PRDM15, XRCC5, ZNF460, MISFA, HNRNPU, TEX10, LINC02453, HSPA1L, RWDD2A, PRKD1, EHBP1, CTSV, ARPC1B, RXRA, MSH5, PPP2CB, RPL31, DNAAF19, SLF2, ZFP36L2, ERVK3-1, RPL37A, ANTKMT,
MAP4K1, SNX17, DGUOK, UBC, PIPOX, RLIG1, LIG1, PPARD, ZNF266, GCLM, ZNF460-AS1, INTS2, MIR548AW, ZNF714, TFB1M, NCOR2, ARMH3, TFAM, MAP1S, ENSG00000226912, MYG1, ENSG00000176222, DCPH1, SIL1, FDX2,
GTF3C5, CELF1, ENSG00000260404, LDLRAP1, ZBTB22, ZMYM5, SLC30A10, FRRS1, KLK2, AAMDC, HLTF-AS1, MACIR, MYH9, HLTF, BRD4, TXLNG, ENSG00000203546, AC083880.1, STMN1, ZDHHC8BP, PIGBOS1, CENPT, ENSG00000251537, PDCD6IP, TUBB,
ENSG00000229944, ZNF268, MIR130AHG, SEMA4B, IGLV6-57, AC009570.1, ENSG00000174930, TMEM250, MSMO1, ATP1B2, MNT, CCNE2, XAB2, C8G, CCDC174, AC012307.1, AKIRIN1, ADNP2, R3HDM2-DT, GOLGA5, MRPL11, INKA2, MAFA, ENSG00000279005, ZNF41,
CNKSR3, COXFA4, AC008443.4, BTF3, KAT14, EID1, NAP1L1, ENSG00000228242, OTUD7B, MAML3, SNHG33, AL356017.1, PRRC1, EIF2B3, SHB, GPAT4, TIGAR, OPA1, PLCXD1, SLC25A26, AL158211.3, TBCA, HMOX2, RANBP2, MVK,
DEDD2, BTN2A1, ENSG00000253394, POLR3K, DNAJC19, MST1, ATOSA, TMEM260, SULT2A1, RFC2, PON2, ADARB1, AC114489.1, HDHD2, TMEM41A, NOL10, MINDY1, STN1, ENSG00000232022, LINC00471, CCDC146, AC125494.1, RNU6-800P, ZNF276, DYNLRB2,
PNPO, HAT1, ENSG00000226005, ALG11, PIK3C2A, RFX7, NDUFV2, HIRA, BICRA-AS2, ENSG00000240050, VPS72, MYL11, POLR3A, DDX17, DPY30, ITGB1BP2, YJU2, NOX1, FAM234B, LOC124906209, SIRT6, CRLF3, LAMP2, SLC35H1, LINC01778,
CD33, ZNF878, CIC, VPS18, PPP1R18, FAM76A, MALAT1, SRP9, SH3GL1, ENSG00000275948, WDFY3-AS2, ENSG00000269646, NTAQ1, KDM7A-DT, RPP14, NUP155, AL592431.2, DENND1B, MIR5695, NEURL4, MSTO1, ENSG00000198948, ENSG00000279407, PPP3CB-AS1, ENSG00000255439,
ENSG00000236514, ENSG00000253227, STRIP1, VGF, MYH7B, ELAPOR1, BMS1P4-AGAP5, YAE1-DT, DISC1, LIN54, RAB5C, DLG1-AS1, HMGN1, RNVU1-28, MRPL4, ATE1, ADGRB2, GRK1, ACTL8, ENSG00000255966, TMEM245, PSD, ZCCHC10, AGFG1, DBIL5P,
OCIAD1, ZBTB33, ATF6-DT, CBFA2T3, LOC101927259, COASY, NOL8, PTGES2-DT, ACHE, GK, PI4KA, S1PR5, TMEM9B, TCOF1, SPAST, ZNF674, GPATCH8, PPIB, MRPS17, ZKSCAN1, AC027279.2, NUP42, ERVE-5, MOK, NFIX,
BEND6, MT-TF, LOC105376892, SLC49A3, CHRNA5, PLCD1, UBE2V1, CBX8, KAZN, ZNF443, AP1G1, RABGAP1, ARHGAP24, AC004771.3, AC113331.1, UHRF2, RN7SL1, UBE2E3, RASSF4, UNC93B1, FBF1, PKM, NR1H2, CYB561D1, SLC30A1,
SNX25, DLG2, NAGLU, CDCA2, IDH1, PTTG1IP, AC068389.2, HAUS1, PLAC9, TSPAN12, YWHAB, NDUFAF5, SMIM10L2A, ENSG00000215790, LINC01194, COPS5, RASGRP2, MEF2D, SELENOK, RPP40, TAS1R1, LSM8, SNHG7, HSD17B6, CACTIN,
LSM4, CDC42SE2, SLC39A11, CCT5, NCAPD3, CSTPP1, CARF, ST3GAL3, GDAP2, SFTA2, DIS3, DGCR8, CHKA, FGGY, DMXL2, ENSG00000234062, CEBPB, CCDC162P, MLLT6, TTLL5, LINC02981, ENSG00000230641, ATP5MC3, ENSG00000254979, ATP5MK,
ZNF383, SLC3A2, ENSG00000256861, PRH1, AL031123.2, BICD1-AS1, SMG1, EXOC1, SEC24C, PLK3, ZNF559-ZNF177, PSMD13, CCDC125, UQCRB, NCBP2, COG8, ENSG00000271099, PRMT3, RN7SKP160, DPF3, PIN4, LINC00667, DDX59, ENSG00000259164, ACY1,
MED17, IMPDH2, TMEM87A, GAS2L1, RNU5D-1, AC008438.2, TEN1, ICAM1, ENSG00000229388, ZFX-AS1, DNAJC10, CDC42EP3, ZNF225, TMEM39A, PTCD1, SEH1L, NIPSNAP2, C8orf33, ENSG00000142539, ELMOD2, RMP24, ERV3-1, SLC25A13, LINC02982, SFRP5,
CEPT1, MIR22HG, TIMM22, NFE2L1, AC105935.1, TUBGCP2, AL590385.1, INTS1, CILP, GMFB, LINC01366, RPS10, DUSP14, OGFOD3, AL049780.2, RPUSD1, AC073333.1, UBASH3B, AP001160.2, ENSG00000273297, ZNF74, SNORD12C, RAF1, S100A2, COX6A1,
SMIM26, AC008734.2, RPS9, HOMER1, MIR4733, CDHR3, ZSWIM7, ENSG00000256100, ENSG00000230258, GXYLT1, SCAMP5, ENSG00000272459, DGCR2, ZNF586, APC2, LOC105369728, RBM33, SMARCA4, AZIN1, MAPK14, PHF21A, COX10, TEX2, ENSG00000188002, DDX39A,
BBC3, RIPK1, MTA2, ZNF692, MIR4766, FAM185A, ENSG00000237525, QTMAN, GALNS, AC079305.3, EPOR, FKBP15, GYPA, ZNF184, LBR, TRAJ7, CIAO2B, SH3GL3, ARFGEF1-DT, SNRPA, MRPS16, ZNF385A, TMC5-AS1, TANGO6, ENSG00000281938,
ENSG00000280161, ENSG00000252139, ENSG00000261215, PYGM, CA12, ALDOA, TENT2, KCTD2, SYNCRIP, SASS6, RPPH1, ATXN1L, CAT, MSI2, CSGALNACT2, PATL1, ARFIP1, ZNF582-DT, EMC1-AS1, DTL, INTS12, ERRFI1, NAA16, CCNG2, PPP3CB,
MAPK8IP3, COX20, USP12, AC123912.2, TMPRSS11F, TASP1, PPP2CA, ETFBKMT, AL627171.1, ILRUN, STOM, CLMP, MICA, CHD3, HECW2-AS1, SBNO2, H3C9P, IRF6, SPOPL, TRAK1, AC002470.1, SEC61G-DT, TRAPPC11, ZNF436-AS1, ADGB-DT,
PPFIA3, ZNF223, AKT2, ENSG00000253680, PPP2R5B, ENSG00000279565, ADCK5, AC020659.2, FRAT1, AIFM2, NDUFAF6, BMP2K, SLC25A39, PSMD1, DNPH1, AC233992.1, MAFG, RAB8A, TMEM17, TDG, NAPRT, ENSG00000260526, DNPEP-AS1, CDKN1A, SREBF1,
AC103876.1, PRRC2A, SCAF1, TMCC1-DT, DEUP1, RAB34, LGR4, FBXL4, MIR3180-5, FIP1L1, ERLEC1, CETN3, ICA1, ENSG00000262099, ENSG00000204055, ENSG00000259003, TEX22, ENSG00000270604, KPNB1, DOCK8, NDRG3, LOC105370532, METAP1, ENSG00000280046, LINC02912,
PURG, NCAPG2, VPS8, AL162386.2, QRICH1, ENSG00000238279, NRL, LY6S-AS1, RPL32P30, ENSG00000267456, NALT1, AL645608.1, C1orf226, UNC5B, ENSG00000257433, GGT7, RBM6, ENSG00000230185, DNAJC24, MIB1, TRIM33, DNAJC17, ACTMAP, ENSG00000232504, PROSER3,
ATG4D, NR2C2, ENSG00000261832, ENSG00000251003, ZNF674-AS1, LRRC58, ALDH1B1, SCAF11, PLEKHA3, KCNIP2-AS1, POLE4, PHLDA1, TCTN1, AGPS-DT, AC064801.1, MTR, AC009065.7, OSER1, ACO2, ENSG00000232947, EXTL3, C2, RAD51-AS1, DHRS7B, SLC30A5,
UNKL-AS1, AC100810.3, PSMB3, BTBD7, NDUFS4, FBXO34-AS1, CLNS1A, CPQ, LYPLA1, ADD2, STX2, ENSG00000272146, ZNF892, UTP14A, FUBP3, ZNF607, SAP30L-AS1, C1orf52, EVI5L, ST6GALNAC1, LINC00574, AC007663.3, FEN1, FTSJ3, WDR31,
NFKBID, RRP8, ACTN1-DT, RFT1, ZNF474, BAZ1A-AS1, SPART-AS1, IZUMO4, MCM8, HEY2, CHILL1, NDUFS7, ACAD8, GPN2, SLC25A17, KHDC4, APAF1, EFL1, EML6, AL357314.1, PHYHIP, UBQLN2, CDC42BPA, EPB41L2, CRYAB,
HSD17B14, ACKR2, CBR4, SOCS2-AS1, PIN1, C4orf36, HYLS1, ENSG00000279446, RNF10, ENSG00000227241, ABCB9, SNHG16, NSFL1C, CBX6, ATAT1, USF1, MTND5P11, ZMYM4, SLC25A37, HPGD, AC084864.1, ENSG00000220871, Z98752.4, GAPDH, SNCG,
BPHL, AC004702.1, LOC124904154, AC009779.5, H2BC26, WDR5B, ENSG00000233975, IL13RA1, LRRC8C, TMEM134, MIF4GD-DT, AFF4, POLR2F-AS1, HABP4, SH3RF2, TAPT1, TMEM256, ETNK1-DT, ENSG00000186448, IQSEC2, ENSG00000277112, AL645939.4, ZNF529, STX12, DMKN,
NCKAP1, RAB8B, WDR45, CFAP58, DCLRE1C, KIAA1586, LOC100288637, EFR3A, GPSM2, RAVER2, POP4, TXNRD2, MNAT1, PSAP, GTF2H2C, YKT6, PSIP1, PIK3IP1, AC009509.2, SLC37A4, RNA5SP96, PLVAP, TFRC, SS18L2, PUS7L
